Organism: Canis lupus familiaris
Source: Gene Ontology annotations
Aspect: biological process
Evidence codes: IEA electronic annotation

Genes annotated directly (1):
- SOX4 (SRY-box transcription factor 4): involved in, IEA

GO term: positive regulation of gamma-delta T cell differentiation
Any process that activates or increases the frequency, rate or extent of gamma-delta T cell differentiation.
Identifier: GO:0045588
Synonyms: positive regulation of gamma-delta T lymphocyte differentiation; positive regulation of gamma-delta T-cell differentiation; positive regulation of gamma-delta T-lymphocyte differentiation; up regulation of gamma-delta T cell differentiation; up-regulation of gamma-delta T cell differentiation; upregulation of gamma-delta T cell differentiation
Parent terms: is a positive regulation of T cell differentiation; is a regulation of gamma-delta T cell differentiation; is a positive regulation of gamma-delta T cell activation
Regulates: positively regulates gamma-delta T cell differentiation
